microRNA set: positive regulation of metanephric glomerulus development (GO:0072300)
Species: Mus musculus
Database: miEAA, GO Annotations indirect mature

microRNAs (16):
mmu-miR-879-5p, mmu-miR-410-3p, mmu-miR-128-3p, mmu-miR-3470a, mmu-miR-344e-3p, mmu-miR-1962, mmu-miR-485-5p, mmu-miR-703, mmu-miR-129-5p, mmu-miR-760-3p, mmu-miR-335-3p, mmu-miR-344g-3p, mmu-miR-27b-3p, mmu-miR-27a-3p, mmu-miR-344d-3p, mmu-miR-875-3p
